Organism: Homo sapiens
Source: Harmonizome dataset GeneRIF Biological Term Annotations
Set type: biological term
Association: gene-biological term associations from literature-supported statements describing functions of genes
Measurement: association by literature curation

Genes (17):
EIF2AK4, SMAD3, TGFB1, CDC25A, RBBP8, CASP3, NFKB1, TRIB3, ATF4, NOTCH1, SIAH1, DDIT3, BMPR2, CDKN1A, AKT1, ANAPC1, EIF2A

Set: trb3
